# protein K29-linked ubiquitination

Organism: Mus musculus
Source: Gene Ontology annotations
Aspect: biological process
Evidence codes: IBA biological aspect of ancestor; IEA electronic annotation; ISO sequence orthology; ISS sequence or structural similarity

A protein ubiquitination process in which a polymer of ubiquitin, formed by linkages between lysine residues at position 29 of the ubiquitin monomers, is added to a protein. K29-linked ubiquitination targets the substrate protein for degradation.

Genes annotated directly (7):
- Akt1 (Akt serine/threonine kinase 1): acts upstream of or within, ISO
- Rnf167 (ring finger protein 167): involved in, IEA; ISO
- Rnf186 (ring finger protein 186): involved in, ISS; IBA; IEA; ISO
- Traf7 (TNF receptor-associated factor 7): involved in, ISO
- Trip12 (thyroid hormone receptor interactor 12): involved in, ISO
- Ube2s (ubiquitin-conjugating enzyme E2S): involved in, ISS; ISO
- Ubr5 (ubiquitin protein ligase E3 component n-recognin 5): involved in, ISO

Genes annotated directly: involved in, ISS; IEA; ISO (5):
- Trim10 (tripartite motif-containing 10)
- Itch (itchy, E3 ubiquitin protein ligase)
- Rnf126 (ring finger protein 126)
- Ube2t (ubiquitin-conjugating enzyme E2T)
- Ube3c (ubiquitin protein ligase E3C)

Identifier: GO:0035519
Synonyms: protein K29-linked polyubiquitination
Parent terms: is a protein polyubiquitination
